Disease: combined oxidative phosphorylation deficiency 21
Species: Xenopus laevis
Database: Alliance of Genome Resources disease annotations
Description: A combined oxidative phosphorylation deficiency characterized either by onset within the first months of life of severe hypotonia, failure to thrive, epilepsy, and early death or by onset after 6 months of life with a milder course and longer survival that has material basis in homozygous or compound heterozygous mutation in the TARS2 gene on chromosome 1q21.2.
Identifier: DOID:0111465
Synonyms: COMBINED OXIDATIVE PHOSPHORYLATION DEFECT TYPE 21; COXPD21
Parent terms: is a autosomal recessive disease; is a combined oxidative phosphorylation deficiency
Evidence codes: IEA electronic annotation

Associated genes (1):
- tars2.L (threonyl-tRNA synthetase 2, mitochondrial L homeolog): implicated via orthology, IEA based on TARS2 (Hsa)
